Organism: Sus scrofa
Source: Gene Ontology annotations
Aspect: biological process
Evidence codes: IEA electronic annotation

Genes annotated directly (1):
- CKB (creatine kinase B): involved in, IEA

GO term: futile creatine cycle
The phosphorylation and dephosphorylation of creatine in a futile cycle, which dissipates the high energy charge of phosphocreatine as heat without performing any mechanical or chemical work. The futile creatine cycle takes place in thermogenic fat cells and is part of adaptive thermogenesis.
Identifier: GO:0140651
Parent terms: is a metabolic process; part of adaptive thermogenesis
